microRNA set: norepinephrine metabolic process
Species: Mus musculus
Database: miEAA, miRPathDB GO Biological process mature

microRNAs (1):
- mmu-miR-3062-5p
